laminin-332 trimer
Rattus norvegicus, Gene Ontology annotations

A laminin complex composed of alpha3, beta3 and gamma2 polypeptide chains.

Identifier: GO:0005610
Synonyms: laminin-3A32 complex; laminin-5A complex
Parent terms: is a laminin trimer
Aspect: cellular component
Evidence codes: IDA direct assay; IEA electronic annotation; ISO sequence orthology

Genes annotated directly (3):
- Lamc2 (laminin subunit gamma 2): part of, IEA; ISO
- Lamb3 (laminin subunit beta 3): part of, IEA; ISO
- Lama3 (laminin subunit alpha 3): part of, IDA PMID:8923212; IEA; ISO
